# nerve compression syndrome

Organism: Rattus norvegicus
Source: Rat Genome Database disease ontology annotations
Evidence codes: IEP expression pattern

Mechanical compression of nerves or nerve roots from internal or external causes. These may result in a conduction block to nerve impulses (due to MYELIN SHEATH dysfunction) or axonal loss. The nerve and nerve sheath injuries may be caused by ISCHEMIA; INFLAMMATION; or a direct mechanical effect.

Genes annotated directly (2):
- Mag (myelin-associated glycoprotein): IEP PMID:16764860
- Uck1 (uridine-cytidine kinase 1): IEP PMID:10581173

Further genes annotated to more specific terms (2):
Comp Ttr

Identifier: DOID:573
Synonyms: entrapment neuropathies; entrapment neuropathy; external nerve compression syndromes; internal nerve compression syndromes; nerve compression syndromes; nerve entrapment
Parent terms: is a syndrome; is a peripheral nervous system disease
Child terms with annotated genes: carpal tunnel syndrome (2)
